Organism: Homo sapiens
Source: ChEA3 tissue library, cervix
Content: genes co-expressed with the factor in samples of this tissue

Co-expressed genes (300):
SRRM2, TMEM63B, LDLRAD2, IKZF4, SYNGAP1, TSSK3, UCP3, GMPPA, MAP4, SLC38A12, DRP2, LENG8, TMEM198B, RP11-430K21.2, MT-ND5, NHSL3, NUMBL, MAPK3, NLRP6, ANKRD52, ANO7, ZMIZ2, AVPR2, ZBTB12, RP13-685P2.7,
RP4-730K3.3, SYMPK, CYP2D6, KIFC1, ARHGEF1, PNMA5, TBC1D3P5, RXRB, HNRNPH1P1, SRCAP, PLBD2, FKBP10, WHRN, MARK2P9, PLOD1, FAM193B, PODXL, PRRC2A, CNOT3, CLSTN3, GABBR1, KCNIP3, LAMP1, PBX2, ANGPTL8,
TMEM214, CLN6, TBX20, SLC39A7, NCSTN, ZNF76, GUCY2EP, METTL27, ABCA2, GGA3, PLD3, POGZ, GTPBP6, RP11-17P16.2, AKT2, LDLRAP1, DVL3, CRTC2, ONECUT2, AURKC, ATP5MC1P6, SH3GL1P1, NBPF2P, CBLN3, RP11-927P21.12,
ZNF29P, RP11-12J10.3, SNX18P7, ATN1, IQGAP3, RP11-797H7.1, RP11-438J1.1, GATA1, FXYD7, ACP2, ZSWIM5, RP11-831F12.3, INTS4P1, DCTN1, HSFX2, GPC2, CHD3, B4GALT7, PGAP3, CTSA, PIK3C2B, CTC-493P15.2, PLD2, TRAM2, AC079741.2,
TMEM63C, PTOV1, SRP68P3, ZSWIM5P1, TBCAP2, CC2D1A, TRIM74, CMTM1, MLLT6, MAN2B1, PHB1P2, CELSR3, ARHGEF11, INO80E, PLXNB2, ACTN4, ARR3, SUFU, ATG9A, CHCHD4P3, IRF3, DUX4, IGKV1OR2-108, RP11-460B17.1, DADB-127H9.10,
SLC29A1, ADAM15, SEMA6C, WFDC12, SAMD4B, MATCAP1, AC013410.1, GTF2IP9, DHX33, AC016909.2, MROH5, DCST2, COX6B1P5, AC010132.11, AGPAT1, AC013410.2, MTND4LP9, NUTM2HP, STIMATE-MUSTN1, ACIN1, RP3-407E4.3, AC006987.4, ZSCAN5DP, NLGN2, ANP32CP,
INSRR, RP11-927P21.6, GTF3AP1, AC013286.1, GALNS, AADACL3, USP35, RP11-667M19.5, RP11-692E14.1, FABP5P15, PRPS1P2, PAQR6, RP11-57B24.2, RP4-581O6.1, RPS14P4, IQCE, H3P26, BANF1P1, MED24, MBOAT7, RUSF1, COX6CP10, RP11-46A10.6, SNRNP70, RP11-382D8.3,
MYL6P2, RP4-612C19.2, EIF4HP1, RP11-174N3.4, TRAJ30, ANO8, RCVRN, ATP5MFP6, MIPEPP1, PIGCP1, PRPF19, RP11-206F17.2, RAP1AP, RP11-356O22.4, RLIMP2, RP11-82K18.2, PRKCSH, GABRB2, OR6W1P, RP11-109M19.4, MYBPH, RP3-348I23.3, MRPL35P1, ZCCHC2, RP11-478C1.8,
SERBP1P4, DNAI2, DDI2, AC131056.6, MYOCD, ZMYM3, RPS20P33, FHIP2B, TBC1D9B, AC005351.1, KRT17P7, COLEC10, ALG3P1, ARHGAP1, PPP5C, RP11-81B10.2, ARHGAP33, CHIAP2, ST8SIA3, TMEM132A, OCM, OGFR, COX7A2P1, MINDY4, RHBDL3,
LAPTM4A, AC083862.6, ASIC3, ATP6V0CP2, SHKBP1, RPRD2, GGT8P, RP11-427P5.3, RP11-764I5.1, PTPN23, AIG1P1, GDI1, TAOK2, TEX38, AGAP3, ABC13-47488600E17.1, CAPNS1, LDHAL6FP, WNK1, RP11-302M6.4, RP11-624D20.1, MED1, PRRT1, RP11-95J11.1, SNRPGP3,
LL0XNC01-131B10.2, CAMK1D, PFKL, MTSS2, RP5-1073F15.1, PHF5AP1, CYCSP11, CTC-830E23.1, TMEM94, SHBG, RPS2P41, FLOT2, KDELR2, LAS1L, KLF13, AC004985.12, RP11-255A11.4, MARK3P3, NCOR2, ANO7L1, WASF2, DMRTC1, RBMS1P1, CTD-3088G3.4, RPEL1,
AC007312.3, FBXW4P1, TNPO2, TPM3P1, QSOX1, OCLM, SPDYE21, NONOP2, RAC1P7, AC005488.11, CTAGE14P, MTMR11, HPCA, LAMB2, RP4-816N1.8, RP3-406A7.5, KRT86, PHC1P1, DMRTC1B, TCAP, RANP9, RP11-548K12.12, SCAP, RP11-9M16.3, MAPRE3

Transcription factor: ATF6B (activating transcription factor 6 beta)
